Disease: leukodystrophy, hypomyelinating, 4
Species: Homo sapiens
Database: GenCC gene-disease validity submissions
Identifier: MONDO:0012824

Genes (1):
- HSPD1 (heat shock protein family D (Hsp60) member 1): limited (autosomal recessive, Ambry Genetics); strong (autosomal recessive, Labcorp Genetics (formerly Invitae)) PMID:18571142 PMID:18571143; supportive (autosomal recessive, Orphanet) PMID:18571143; strong (autosomal recessive, G2P); 1 more
